Cell type: Cajal-Retzius neuron, Brain
Species: Homo sapiens
Database: CellMarker 2.0
Papers: Evolutionary Gain of Dbx1 Expression Drives Subplate Identity in the Cerebral Cortex. Cell reports 2019 (PMID 31618633)
Tissue: Brain
Condition: normal

Marker genes (1):
- CALR (calreticulin): review (PMID 31618633)
